# NONHSAG031426

Organism: Homo sapiens
Source: miEAA, NPInter mature

microRNAs (4):
- hsa-miR-16-1-3p
- hsa-miR-424-5p
- hsa-miR-29a-5p
- hsa-miR-29b-2-5p
